microRNA set: histone H3T6 kinase activity (GO:0035403)
Species: Mus musculus
Database: miEAA, GO Annotations indirect mature

microRNAs (29):
- mmu-miR-136-5p
- mmu-miR-181a-5p
- mmu-miR-185-5p
- mmu-miR-203-3p
- mmu-miR-223-3p
- mmu-miR-297a-5p
- mmu-miR-297b-3p
- mmu-miR-3086-3p
- mmu-miR-324-3p
- mmu-miR-3473a
- mmu-miR-362-5p
- mmu-miR-425-5p
- mmu-miR-466a-3p
- mmu-miR-466d-3p
- mmu-miR-466e-3p
- mmu-miR-466f-3p
- mmu-miR-466n-3p
- mmu-miR-467f
- mmu-miR-467g
- mmu-miR-5125
- mmu-miR-669f-3p
- mmu-miR-669m-3p
- mmu-miR-692
- mmu-miR-741-3p
- mmu-miR-7a-1-3p
- mmu-miR-7a-2-3p
- mmu-miR-876-5p
- mmu-miR-882
- mmu-miR-9-5p
